Sminthopsis fuliginosa: curated Gene Ontology annotations
Source: UniProt-GOA
Evidence codes: ISS sequence or structural similarity

mitochondrial inner membrane (cellular component, GO:0005743)
- MT-CYB (Cytochrome b): located in, ISS
